# regulation of chemokine (C-X-C motif) ligand 1 production

Organism: Rattus norvegicus
Source: Gene Ontology annotations
Aspect: biological process
Evidence codes: ISO sequence orthology

Any process that modulates the frequency, rate or extent of chemokine (C-X-C motif) ligand 1 production.

Genes annotated directly (1):
- Myd88 (MYD88, innate immune signal transduction adaptor): acts upstream of or within, ISO

Further genes annotated to more specific terms (5):
Il17a, Il17f, Il17ra, Tirap, Trpv4

Identifier: GO:2000338
Synonyms: regulation of CXCL1 production; regulation of KC production; regulation of keratinocyte derived chemokine production; regulation of SCYB1 production
Parent terms: is a regulation of chemokine production
Regulates: regulates chemokine (C-X-C motif) ligand 1 production
Child terms with annotated genes: positive regulation of chemokine (C-X-C motif) ligand 1 production (5)
